Organism: Homo sapiens
Source: singleCellBase
Tissue: Skin

Markers, PMID 31836271 (25):
CDK1, CDKN3, CENPF, CKS2, H2AZ1, H4C3, HMGB1, HMGB2, KRT1, KRT14, KRT5, MT1X, MT2A, NMU, NUSAP1, PCLAF, PTTG1, S100A14, S100A2, SMC4, STMN1, TK1, TOP2A, TUBA1B, UBE2C

Markers, PMID 32035984 (2):
- TOP2A (DNA topoisomerase II alpha)
- UBE2C (ubiquitin conjugating enzyme E2 C)

Markers, PMID 30355494 (2):
KRT10, KRT14

Markers, PMID 29080679 (2):
KRT1 KRT14

Markers, PMID 30355494 (4):
KRT14, IL1R2, CCL2, KRT5

Markers, PMID 30355494 (2):
KRT14, KRT5

Markers, PMID 30355494 (4):
KI67, KRT14, KRT5, PC

Markers, PMID 31010835 (1):
- KRT1 (keratin 1)

Markers, PMID 31836271 (25):
ATP1A1 ATP1B3 C19orf33 CALML5 COX4I1 CRABP2 DAPL1 DEFB1 FXYD3 GJB2 GJB6 KRT14 KRT15 KRT17 KRT5 MGST1 PERP RPLP0 RPLP1 RPS2 S100A14 S100A2 SLC25A5 SPINT2 TACSTD2

Markers, PMID 31836271 (25):
AQP3 CALML5 CLDN4 CSTA DMKN DSG1 DSP FABP5 KLK11 KRT1 KRT10 KRT2 KRTDAP LGALS7 LGALS7B LY6D LYPD3 PERP PHLDA2 RHOV S100A14 SBSN SFN TACSTD2 TMEM45A

Markers, PMID 31836271 (25):
AQP3, AREG, ARL4A, ATF3, CA2, CCL27, COL17A1, DST, ERRFI1, FGFR3, HOPX, KLF4, KLF5, KRT14, KRT15, KRT5, PMAIP1, POSTN, S100A2, SERPINB2, SFN, SOX15, SYT8, TACSTD2, TOB1

Markers, PMID 31836271 (25):
DSP, PKP1, SLC38A2, DENND2C, SFN, CD44, SERPINB5, SBSN, SERPINB2, KRT2, CLDN4, GRHL3, KRT1, MTRNR2L12, S100A14, CLDN1, LYPD3, KRT10, IRF6, FGFBP1, AQP3, TACSTD2, DSC3, KRTDAP, LGALS7B

Markers, PMID 32327715 (5):
ITGA6, ITGB1, KRT14, KRT5, TP63

Markers, PMID 32327715 (4):
KRT1, KRT10, KRTDAP, SBSN

Markers, PMID 32438399 (1):
- KRT1 (keratin 1)

Markers, PMID 33157095 (4):
- CDSN (corneodesmosin)
- FLG (filaggrin)
- LORICRIN (loricrin cornified envelope precursor protein)
- WFDC12 (WAP four-disulfide core domain 12)

Cell type: Keratinocytes, Skin
Subtypes: Proliferating keratinocytes; Residual keratinocytes; Basal2; Mitotic; Keratinocytes undiff; Keratinocytes diff
Papers: Transcriptome landscape of myeloid cells in Human skin reveals diversity, rare populations and putative DC progenitors | Single-cell transcriptome analysis of Human skin identifies novel fibroblast subpopulation and enrichment of immune subsets in atopic dermatitis | Transcriptional Programming of Normal and Inflamed Human Epidermis at Single-Cell Resolution | SFRP2/DPP4 and FMO1/LSP1 Define Major Fibroblast Populations in Human Skin | Single-Cell Lymphocyte Heterogeneity in Advanced Cutaneous T-cell Lymphoma Skin Tumors
